Organism: Homo sapiens
Source: miEAA, NPInter mature

microRNAs (36):
hsa-miR-1-3p, hsa-miR-106a-3p, hsa-miR-1279, hsa-miR-137-3p, hsa-miR-144-3p, hsa-miR-147a, hsa-miR-149-3p, hsa-miR-190a-5p, hsa-miR-190b-5p, hsa-miR-194-5p, hsa-miR-204-3p, hsa-miR-211-3p, hsa-miR-219a-5p, hsa-miR-24-1-5p, hsa-miR-24-2-5p, hsa-miR-32-3p, hsa-miR-323a-3p, hsa-miR-374b-3p, hsa-miR-379-3p, hsa-miR-411-3p, hsa-miR-4329, hsa-miR-4458, hsa-miR-448, hsa-miR-4500, hsa-miR-490-3p,
hsa-miR-498-5p, hsa-miR-520d-3p, hsa-miR-524-3p, hsa-miR-592, hsa-miR-608, hsa-miR-613, hsa-miR-7-2-3p, hsa-miR-758-3p, hsa-miR-888-3p, hsa-miR-890, hsa-miR-92a-2-5p

microRNA set: UBLCP1
